GO term: cerebellar granular layer maturation
Species: Homo sapiens
Database: Gene Ontology annotations
Description: A developmental process, independent of morphogenetic (shape) change, that is required for the cerebellar granular layer to attain its fully functional state. The granular layer is the innermost layer of the cerebellar cortex. This layer contains densely packed small neurons, mostly granule cells. Some Golgi cells are found at the outer border. Granule neurons send parallel fibers to the upper molecular layer, where they synapse with Purkinje cell dendrites. Mossy fibers from the pontine nuclei in the white matter synapse with granule cell axons, Golgi cell axons and unipolar brush interneuron axons at cerebellar glomeruli in the granule cell layer.
Identifier: GO:0021686
Parent terms: is a anatomical structure maturation; part of cerebellar granular layer development; part of cerebellar cortex maturation
Aspect: biological process
Evidence codes: IBA biological aspect of ancestor

Genes annotated directly (1):
- CEND1 (cell cycle exit and neuronal differentiation 1): involved in, IBA
